# CARBIMAZOLE

Organism: Homo sapiens
Source: Probes & Drugs

Targets (4):
- LMNA (lamin A/C): biochemical pActivity 5.05
- LPO (lactoperoxidase): biochemical pActivity 4.98
- CYP1A2 (cytochrome P450 family 1 subfamily A member 2): biochemical pActivity 4.9
- TPO (thyroid peroxidase): inhibitor; drug target
